# interleukin-1 receptor binding (GO:0005149)

Organism: Mus musculus
Source: miEAA, GO Annotations indirect mature

microRNAs (38):
mmu-miR-146a-3p, mmu-miR-760-5p, mmu-miR-539-3p, mmu-miR-9-5p, mmu-miR-381-3p, mmu-miR-466g, mmu-miR-367-3p, mmu-miR-3097-3p, mmu-miR-223-3p, mmu-miR-31-5p, mmu-miR-3473d, mmu-miR-20b-5p, mmu-miR-3087-3p, mmu-miR-670-5p, mmu-miR-509-5p, mmu-miR-146a-5p, mmu-miR-125b-5p, mmu-miR-466i-3p, mmu-miR-216a-5p, mmu-miR-450b-5p, mmu-miR-362-3p, mmu-miR-125a-5p, mmu-miR-142a-3p, mmu-miR-106a-5p, mmu-miR-124-3p,
mmu-miR-129-5p, mmu-miR-216b-5p, mmu-miR-717, mmu-miR-301b-3p, mmu-miR-339-5p, mmu-miR-674-5p, mmu-miR-544-5p, mmu-miR-203-3p, mmu-miR-489-3p, mmu-miR-329-3p, mmu-miR-351-5p, mmu-miR-149-5p, mmu-miR-150-5p
